# PMC3035594__F3

Organism: Homo sapiens
Source: Harmonizome dataset PFOCR Pathway Figure Associations 2024
Set type: pathway
Association: protein-pathway associations extracted from figures in published literature
Measurement: association by literature curation

Integrated view of Wnt pathway (Pathway Figure Optical Character Recognition, )

Genes (9):
MYC, JUN, WNT2, NKD2, CSNK1A1, RHOA, WNT11, DVL2, PPP2R1B

Study: PMC3035594
Link: https://pfocr.wikipathways.org/figures/PMC3035594__F3.html
